bone marrow (part 2 of 3)
Homo sapiens, Harmonizome dataset HPA Tissue Gene Expression Profiles

The soft, fatty, vascular tissue that fills most bone cavities and is the source of red blood cells and many white blood cells. (BRENDA Tissue and Enzyme Source Ontology, BTO_0000141)

Set type: tissue
Association: gene-tissue associations by differential expression of gene across tissues
Measurement: gene expression by RNA-seq

Low expression, continued:
TCIM, DAB2IP, WWTR1, KCNE4, RFTN2, ZNF454, TJP1, PER3, NALCN, USP53, TACC2, PLPP1, ADAMTSL3, ADAMTSL1, ZNF790, SLC26A10P, FHL5, ARPIN, ARHGEF15, COA3, ZNF181, SEMA5A, CCDC85C, MID2, SIRT4,
ASPA, ASPN, SNX7, DOCK6, NPY5R, EML1, CNN3, CLCC1, NOL3, COL16A1, SLC16A2, PDE7B, KCNJ8, TEF, TMEM177, TMEM100, CPT1C, C8orf48, SYNJ2BP, SCARB2, SPRY4, LINC02693, SOX18, SOX13, SOX17,
PDLIM3, ZDHHC1, BKGD, TM4SF1, ZNF462, LINC01558, LMAN2L, SMUG1, KIAA1671, PCDHB7, PCDHB6, PCDHB4, TINAGL1, ADAMTS15, EHD2, SYDE1, WTIP, THAP8, SYBU, PRELP, CX3CL1, PCYOX1, MOCS2, MOCS1, CD276,
RAI2, KITLG, EPAS1, C14orf132, ZFYVE9, ROBO1, FBXL7, CCM2L, NPR1, EGFR, ADAMTS5, ADAMTS9, CDH5, FGD5, CARD10, FMNL2, MAPRE3, ENAH, YAE1, CSRP2, EGFLAM, P3H4, BCAR1, SOX7, ABCC9,
ENPP1, COL4A1, HLCS, COX4I2, CCDC110, GJA5, SMOC2, NDRG2, NTRK3, CRYZ, COXFA4L2, SCARA3, SCARA5, TANC1, PKNOX2, ERVMER34-1, COX7A1, PXDNL, LRFN3, PTGFRN, KRT10-AS1, PCDHB14, SVEP1, PTPRG, PTPRB,
PCDHB13, PCDHB12, PCDHB11, PCDHB10, PCDHB16, PCDHB15, CLDN5, CHRD, CLEC3B, PRRG1, GAS6, LYSMD1, SMARCA1, DOLK, DSCAML1, UACA, NPNT, FARP1, TEK, RERG, NINL, KAT14, FAM171A1, PARS2, MRS2,
BBS10, PODXL, A2M, COG8, GUCY1A2, C1QTNF2, C1QTNF1, C1QTNF5, SPARCL1, ZFP2, PABPC5, GLI2, SASH1, PHLDB1, SH3D19, PPP2CB, PTN, CASKIN2, POLR1G, PALLD, POU2AF3, PCDHGC3, ZNF358, CNTN4, CDC42BPB,
FAM107A, RNF180, KDR, HSPA12A, ABCA8, LAMA3, REP15, MAGI1, CYP39A1, TSPAN7, ZNF441, LIFR, EEF2KMT, TMEM47, TTC23L, USP40, TRIM32, PROX1, RGMB, GRID1, LPIN3, FMOD, ZNF197, HTRA1, CADM1,
DIP2C, AHCYL1, POMGNT1, CLDN11, FKBP9, NFASC, RCAN2, PARVA, YAP1, AVPR1A, YIPF4, EFNB3, BGN, FAM13C, PCDHGA9, BMPR1A, GIPC1, NFIB, TSPAN12, GPC1, COL27A1, NRP1, EPHA3, PCDH17, CDH19,
OLFML1, DCLK1, TSPAN31, CDON, CRYBG3, RHBDF1, CTNND2, RERGL, PRXL2A, PLEKHH2, NCKAP5, KRABD2, ADAM21, RBP1, DHTKD1, SGCE, DNAJA3, IGFBP6, NUDT12, ACVRL1, CRK, MBTPS2, ADAMTSL2, ARHGEF10L, ZNF232,
TGFB2, CSMD2, MRPL50, PCDHGB3, UNC13B, LURAP1L, ME1, PAPPA-AS1, SERTAD4, PEX12, NUBPL, CCDC127, NYNRIN, FBXO27, BMPR2, TSPAN9, CEP170B, GPX8, CFI, TRNP1, ZFHX4, ARL1, SNCAIP, TTC9C, QNG1,
DHFR2, NGF, NHERF2, HSPB2, LIMS2, KCTD11, REEP5, FLT1, PCDHGA12, ITPRIPL2, ATOH8, YIF1A, PRKAA2, SHE, SENP8, NUDT7, OSBPL6, PPFIA2, PCDHB2, HIBCH, PTPRK, THPO, PXDC1, CADM2, EXD2,
LYSET, PFN4, FGF1, RWDD2A, TIGD4, PLAT, RIOX2, HHIPL1, JAM2, SEC16B, VKORC1L1, ZNF616, MED11, DUSP19, FAM180A, WSCD1, THNSL2, MRPS14, PTGIS, GPER1, CIART, ATP8B1, OLFM1, NUDT9, BCAR3,
PLPPR4, PTPRM, RASAL2, ADRA2C, ZNF415, EPHA2, ENTPD3, GABRE, SGCA, ASS1, SLC2A12, IQCK, TRPC4, DIXDC1, COL4A2, NTM, CAVIN1, SYT7, DEXI, SH2D4A, OLFML3, PHLDA3, DTWD2, PCDHB5, ANOS1,
ECRG4, PCDHGA7, SCRN3, MORC4, CAV1, ZBED1, EFNB2, ETFBKMT, ZNF283, TMEM59L, DIPK2B, PDE1A, WBP1L, KCNT2, PCDHGA5, BCL6B, PPFIBP1, TRAM1L1, FILIP1, CRMP1, PCDHGA10, FKBP10, LIMCH1, BCHE, GTF2IRD1,
CD248, PDGFRB, THY1, SSPN, EBAG9, PON3, CRYAB, FAP, ADCY1, DST, ACE, CPE, ATP1A2, POPDC1, LHFPL6, MCF2L, CFAP300, CALB1, CDR2L, ZMYND11, FGF2, B3GALT6, C1orf115, ALDH7A1, DENND2B,
SLC39A1, LINC01560, RTKN, ZNF444, MAOB, NPY1R, PTGR2, PRICKLE1, PMEPA1, ZBTB38, ZNF214, PDE10A, KIF1C, WFS1, PRICKLE2, PDHX, SPATS2L, CFAP263, RSPO3, SPSB1, HEY2, ACVR1, MYRIP, AOPEP, THAP10,
MCC, COPZ2, GRIA3, PLA2G4C, EPCIP-AS1, ZNF343, SMO, C6, CYP27A1, TSLP, NBR1, CFAP91, ESRRG, C1orf56, DLGAP4, EDNRB, HYKK, HEYL, PCDHGA2, FAM78B, RTN4RL1, ADH1B, GGT7, PLEKHA4, CYS1,
ICMT, FZD8, FAM162B, TMEM86A, DBT, PPP2R3A, PPP1R13B, C4orf36, PABPC4L, F10, ZBED8, KIF21A, TTLL11, FAM114A1, TCEAL7, BTC, STX17, NOTCH4, FAM174A, LZTS1, TDRD10, FITM2, FRK, PNPO, SERP2,
AFDN, LACTB2, UQCC1, ZNF501, MMP16, KANK1, CALD1, NPAS2, CYFIP1, HMCN2, MTIF3, AAMP, TMEM74, GPRASP2, OLFM2, ABCA9, MTNAP1, CGNL1, TENM3, GLIS2, ZNF234, PGR, ZNF189, MYO15A, NARS2,
PCDHB3, RAB11FIP5, EPS8, GGT5, CCDC40, CYB5D2, PLEKHA7, EPB41L5, PEX11A, MAGI2, SEMA6D, FBXO21, PRKD1, CNTFR, CTTNBP2NL, ZNF470, ZNF576, GJC1, FGD1, SYNPO2, PLA2G5, HOMEZ, CFH, LINGO1, LIMA1,
PTPN3, PLEKHA1, FRZB, ASTN1, SCOC, DENND2A, DISP1, INCA1, RGS7BP, EYA4, MAP6, MMP2, ARHGAP44, PMVK, EDA2R, KRCC1, CACNA1C, ANK3, CDK18, TULP4, RASSF8, NXPH3, RTL8B, PSMB5, OSR1,
PODN, ZNF691, MASP1, HDAC11, THEM4, MEOX2, TBC1D17, PTCHD4, ZNF445, ZBED8L, SLITRK2, ABHD6, SH3PXD2B, COL3A1, SRPX, TMEM117, SLC47A2, NTRK2, SIM2, GGPS1, OTOGL, UBQLN4, FDX2, ADCYAP1R1, MRAP2,
CSRNP2, KLHL29, PDK2, SNED1, VAPB, SULF1, ADCY6, CCN2, LONRF2, TUSC3, AS3MT, AGTR1, LHX6, IL13RA1, BIVM, ZCCHC14, JCAD, PCDHGA6, EVC, MOCS3, MIPOL1, SARS1, JPH1, CTTNBP2, NECTIN3,
BOLA1, PGF, MEX3D, PRKG1, RHOC, GALNT17, LDB2, PRRX1, RPP25L, ZNF491, CCDC80, LAMB2, KCTD1, EFHD1, TNFAIP1, APLNR, TSHZ1, AJUBA, ZNF747, TRIM68, TMEM74B, ROBO4, STXBP6, DPT, MRPS18B,
RNF146, TRIM2, JRKL, RIC8B, FBLN1, ZDHHC16, AMOT, CALCRL, FILIP1L, C3orf70, SELENOM, KLHL41, LUM, PCDHB8, PRR16, PDGFRL, ITGB5, GNPNAT1, AKAP3, DLL4, MAL2, PANK1, MBNL2, BPHL, CCDC122,
KANK3, SLC45A1, TPPP3, PPARGC1A, FSTL1, NDFIP2, DDAH1, ETV4, SEMA3G, XYLT2, CISD1, MANBAL, DNALI1, LOX, SLC52A3, IMMP2L, PCDH7, KIFBP, PCDHGB1, TDRD1, WNT5A, NR3C2, SCN7A, AFAP1L2, DORIP1,
PROCR, PTH1R, LRFN5, NPHP1, RETREG3, EBF4, SPAG16, SPRED1, GPR4, MGP, SAMD5, HECTD2, LYNX1, MAP1B, PEX5, BCDIN3D, ADGRB3, FBXO16, RAPGEF5, ARSJ, ASAP2, CDIP1, MT1A, CACHD1, COL4A5,
TUB, LRRC55, CCDC92, PCDHGB6, SAMD4A, TMIE, PPP1R13L, TLE2, TPD52L1, TEAD3, PIGP, CAMK2D, CBLN1, HEMK2, COA8, CCDC107, LINC03124, MANEAL, DHRS7B, FN1, VEGFB, PELI3, SLC25A41, CYP4X1, MAOA,
KRIT1, NPR2, SLC7A8, EGLN1, PPP1R26, HYDIN, DOK5, TMEM178A, PFN2, AVIL, FNDC4, MYL3, SCYL3, GNPAT, CBARP, TBX1, RABGAP1, LYPLAL1, SKIC3, CYP4B1, NRG2, ZNF397, JPH2, IGFBP4, RXYLT1,
HEY1, SLC2A8, SS18L1, CTU1, NOSTRIN, HYAL2, EFNA1, NXN, MYO6, SLC25A4, CC2D2A, FLNC, ARL6, EMILIN3, ZNF554, HIBADH, SUN1, ZNF585B, MRPL24, LAMA2, MSANTD4, MEAK7, CCN1, SPTSSA, AGAP3,
ENOX1, MLH3, SCUBE2, SNAPC3, WASL, ARHGEF25, ETV1, KCTD21, PRPH, PCDHA3, SLC35A4, REEP3, ZNF514, ANKS1B, ERBB2, NDUFAF1, TMEM42, TENM2, CLOCK, AASS, HEG1, SRL, MYO1E, CADM3, ZNF250,
TMEM184C, DCN, PLVAP, CPT2, MPDZ, MSANTD2, UBE2D4, NRN1, ZNF599, GIN1, GAS1, TRPM4, GJA4, NEK7, SPESP1, DACT2, SYT15, CYGB, RNASE1, RPRD1A, CTSF, MCAM, INMT, DHCR24, BDKRB2,
RAI14, WLS, CLEC1A, B4GALNT1, COL25A1, HECW2, TSPAN8, GPR17, STK32A, NTF3, SHF, ACTA2, SMPD1, MT1M, RETSAT, GFPT2, ACO1, PTPDC1, COQ7, TCF7L1, PCDHGA3, ESAM, CPLX1, HYAL1, NKIRAS1,
ART5, HMGCL, CNOT12, FAM184A, C1QTNF7, PACSIN3, SLC30A6, RDH14, CCDC121, CCDC47, NRBP2, PLCXD3, EXOC6B, WWC2, ANKEF1, KIFAP3, TSLIG3A, VEGFC, PTPRU, CDH11, LNP1, VEGFD, RNF32-DT, SNX25, DCBLD1,
KALRN, MFAP4, ZNF32, C11orf52, CAMK2N1, GASK1A, CNGA1, RUNX1T1, PCDHAC2, FZD7, TCAF1, MAP4, INSYN1, UEVLD, C9orf85, DNAJC24, MMP14, GARNL3, TBC1D12, GTF2H5, ECSCR, ITGA1, AADAT, NUP43, TLCD2,
CCBE1, METTL25B, TMTC1, CYP2U1, C17orf75, PCDH18, SERAC1, CHPF, ACOX2, BOK, FAT1, FBLL1, ADAM33, TOB2, LYPD6, EMCN, TRIM69, CCN4, NIT1, TBX3, FTO, SIK2, DIPK1A, MAPT, IGSF8,
NDNF, CCDC85A, SPIRE1, C2CD4C, ARHGAP31, PGM5, CYB5B, CPO, DDR2, DDR1, ZNF229, COL1A2, BICC1, HSPA2, ZNF540, LAMB1, PRSS23, HSCB, PLCE1, RRAS, NCAM2, ZNRF3, LAMC1, FHOD3, PREX2,
DPYSL3, ERRFI1, CLIP4, PDGFA, SRPX2, SLC27A4, PCDHGB2, FRAS1, GATM, BCS1L, FKTN, B3GNT9, TSPAN1, SDHAF4, LRCH2, NACAD, ARHGAP35, CLSTN2, HMGCLL1, BMERB1, NMNAT1, RTL8A, AQP7, ALS2CL, HEPH,
ANO1, ZNF774, SELENOP, OGN, VSTM5, SHC3, MCCC2, SLC22A3, CBLN3, PIGN, DGKB, ZNF423, IFT54, PROS1, ITGA10, KNOP1, ANO4, ACADSB, THRB, PUDP, PARM1, IGFBP3, COL14A1, GSTM5, ZNF205,
DAAM2, FCN3, DOCK9, GOLPH3L, ITGA3, MTFR1L, FBXO48, HOMER1, CIPC, CRELD1, TCEA3, RNASE4, PPIL6, ZNF594, MON1A, SLC13A4, RAB4A, HSPB6, TIMMDC1, LRATD1, IL34, ADCY9, ADAMTS2, PLPBP, SPATA25,
KDM4D, ZNF613, OLFML2A, MAPK10, SEMA4G, CA9, EARS2, CASQ2, AXL, NT5C3B, NUAK1, TMEM223, STS, SLC1A1, SERPINH1, LRRC17, CDC42EP2, ANO5, CEP112, TLCD5, MXRA8, GOLGA1, ZNF140, FAM114A2, WNT3,
PDP2, IFT70A, PLXNA2, CADM4, IHO1, TYRO3, TMTC4, MYOCD, GRIK2, UGDH, ASPH, CHRDL2, KRABD5, GAS2, COLEC11, C1orf21, NOS2, DNAI4, TMEM25, CNN1, SLC35F1, ABCA10, RBPMS, PAK3, IFT46,
CCND1, CFHR1, ETV5, TMEM64, GFRA1, TSKU, FGFR2, EVA1A, CDH13, TMEM255B, CASP12, EXOC3L1, ID4, C3, EDA, TEAD4, ENTREP1, ITGB6, ZBTB22, FAM43B, ZFP64, GJA1, NDN, SV2B, USP27X,
SPATA17, TREM2, DOCK1, ACVR2B, KIAA1191, SERPING1, FBLN2, EPHX2, ZSWIM3, PRKN, LRTOMT, NOVA1, DNAJC19, ZFP30, SUSD2, ITGBL1, SYNC, PIWIL2, CAMK2B, NR5A2, SLC25A21-AS1, ADRA1B, MMUT, MPI, PEX11B,
KCNIP1, ARL3, RUNDC3B, ZFHX2, ZNF260, ZNF658, NUDCD3, LRRC73, BPNT2, EYA2, KLF15, GET1, PID1, CDRT15P3, MRPL20, FBXO25, SLC20A2, ZNF322, RAB10, PHF24, DPYSL2, PKDCC, SLC22A17, MRPL36, DET1,
KCND3, IARS2, ARMCX2, SLC25A27, C1QTNF9B, CES2, PRDM6, GLUD2, DACT3, MECOM, NCALD, FBXO10, FZD10, ATN1, CFAP126, FAM174B, TSPAN15, WNT4, SLC25A18, GCK, GPR20, MYORG, FRMD6, NEO1, BET1,
HOOK2, TSPAN3, MYL9, FLRT3, PBX1, ZNF584, TBC1D4, TDRD3, PCDH20, NLGN2, TSPAN6, ARHGEF33, JAG2, CXCL14, SGPL1, SLC13A3, MALL, BAG3, THBS2, TMEM106B, NFE2L1, TAFA5, ZNF532, ZDHHC11B, THSD7B,
YWHAG, ABLIM3, MAP2, SLC35G2, MFAP5, ARHGEF28, CAVIN3, SETD6, CACNA1H, GIMAP8, DLG2, FNDC1, PDE1C, DYNC1I1, NOMO1, CPZ, NTPCR, HEXIM2, COX11, MMACHC, SSC5D, SHC2, ZNF132, TGFB3, GPR176,
SNAI2, KIF16B, SH3PXD2A, NQO1, FNBP1L, ZNF91, SLC35G1, COQ9, PACRGL, RNF13, CCDC89, WNT2B, ALDH9A1, ANKRD65, SLC38A11, HABP4, HSD11B1, CRIM1, ZKSCAN3, WDR3, CACNA1G, ARHGAP12, LGI2, WWP1, JAGN1,
CFAP90, PIK3R3, LRRC10B, IL17RD, NID1, OBSL1, GPHN, CABCOCO1, VSIG10, GNAO1, RNLS, GPX3, EPHX1, PRRG2, ZNF485, CREB3L1, AR, SHROOM2, DHX32, IFT81, CHSY3, AIFM2, PLD5, ZNF879, TAGLN,
ARHGAP39, TULP3, TMT1A, CENPBD1P, SMAD1, SLC5A9, PPFIA3, TDRP, CCDC149, LAMA4, AUH, ACP2, KIAA1755, SLC6A1, TRMT9B, DUOXA1, ADAMTS1, MUM1, BOC, COL28A1, MEGF8, ZNF41, HS6ST1, SMAD4, TTC12,
CPED1, GNAI1, GLI3, LMBRD2, SAA1, LRRC66, PNMA8B, ALDH6A1, STEAP1, SETBP1, VEZT, PDE5A, SIAE, RASIP1, TMEM116, PCDH19, SLC16A12, ZNF662, MRPL3, IP6K3, MYOZ1, NAXE, KCNB1, MICU3, PURG,
GOSR2, GYG2, TMEM250, NR2F6, ZFPM2, PTGFR, RNF121, PERP, KIRREL3, MTERF3, APCDD1, PHETA1, ROM1, PYGO2, COPZ1, C1orf198, DTNA, PARD6G, LGI4, RTL8C, SNTA1, SEMA4F, TRAPPC6B, GSTM3, TTC28,
RND3, SYNM, ADGRG2, TRO, TNS3, BACE1, MACROH2A2, EXOC3-AS1, CNNM3, NCKIPSD, ATP1B1, GPR180, SNX24, SLC26A4, AK3, KLHL10, FAM220A, CREB3, ERBB4, MED20, ANAPC13, ZNF285, NDRG4, NTHL1, COL8A1,
LRRC49, MTA3, GASK1B, CYP11A1, PLD3, COBL, HSD11B2, TMEM187, SPATA20, UQCC6, DCHS1, DFFA, SPARC, PRICKLE4, VGLL3, TMEM35A, RAPGEF4, GID4, PCDHA4, LRP11, ADORA1, LOXL2, ACSS3, MCEE, LAMC2,
GPIHBP1, WNT9A, PRUNE1, GSTM4, ITGAV, ZNF443, MLIP, ZNF471, PTCH1, CCDC106, KLHL4, ZC3H10, PEG3, ECHDC1, FJX1, EXT1, AMOTL1, TMEM267, MYH11, SLC12A8, HAX1, COX18, C3orf18, DNAJC28, PJA1,
COLEC12, OR51E1, TENT5B, LRP4, MAMDC2, NEIL2, MST1R, TMEM143, ANGPT2, CDO1, PRPF40B, PAAF1, ALDH1A3, DEPP1, MAST4, WDCP, HIVEP2, ESRP1, CCDC25, DRC4, NMNAT2, COL6A3, KCNK3, SH3BP4, TMEM245,
GARRE1, BCKDK, TNNI3K, PCCA, ENPP5, SUCLA2, PANX1, PEA15, TMEM145, FAM135A, FGF7, TTLL7, CD151, EFNA5, COL22A1, ECM2, GRAMD2A, KCNMB4, CRIPTO, P4HA3, EFEMP2, RTL5, MACROD2, EFCAB6, SULT1C2,
CIBAR1, PTP4A3, TRPM3, WNT2, SMAD6, PLAC9, ZCWPW2, B3GALNT2, CENPB, SERGEF, ISM1, SOX5, PALM2AKAP2, GPR62, TRPT1, TYW2, UGP2, SSTR1, PIGF, TUT1, LSS, MAGEH1, GPRC5C, COL4A4, SUFU,
COX15, GUCY1A1, PRRT2, ZNF727, HRH1, FAM86C1P, PAPPA, ZNF253, FBXW11, SLC17A7, PGBD5, TUBD1, PHYHD1, ZNF420, EXTL2, RPS6KA6, GOPC, CCDC91, CHIC1, PLBD2, SLC30A9, PLPP3, PHKA1, RAB17, LINC02897,
ARHGEF4, SPOP, SYPL2, TSC22D1, TSHZ2, ZNF664, CTNND1, PEX3, DMGDH, CYP27C1, ATP9A, PDE4DIP, ZSWIM5, P4HA2, LTBP2, KIAA1549L, ANGEL1, AMACR, SDC4, PHYHIPL, YBEY, KRT222, PTPN20, AXIN2, SLC46A1,
ARNT2, GLIPR1L2, COG6, TNFSF18, ZNF546, ANKRD16, PALM3, FBXW10, TMEM115, PCDH12, DNASE2, CCDC68, AKAP6, ARHGAP20, SHC4, RGMA, EEA1, MFSD8, PINK1, RBMS3, VWF, SOBP, DEPTOR, AFAP1, SLC39A14,
IL13RA2, TIGD7, THTPA, SETD3, NAPEPLD, GOLGA5, PI16, MT1E, VPS13D, ADRA2A, ZHX3, WNK2, TUSC1, DIRAS3, ANKRD37, DOCK4, STXBP1, NDUFA8, ZNF146, GSTT1, PLA2G2A, NME5, IL17RB, DEMA1, CCDC158,
TMEM128, ZFP37, ACTC1, POLR3B, WNK3, SIRAL1, LMBRD1, ZNF37A, CHN1, RSAD1, IFNAR1, GPR161, PNMA2, SMYD2, ZNF442, HSD17B4, KLHL23, ERCC4, EPB41L4A, CLMP, PDE4C, DSEL, RAB5B, MTTP, KLHDC9,
DCBLD2, PLEKHG5, COPS7A, CIMIP2B, AKAP1, NOMO2, MYH14, INSIG2, STK36, SNAP47, APOD, KLHDC10, WARS2, NPTN, OMD, EPB41L4B, ZNF563, ZNF608, SALL2, CAB39L, DUSP16, KIAA0408, C1QTNF9, ZNF536, SPRYD3,
ECM1, CD40, TMEM192, TGFB1I1, TMEM132E, GALNT11, ZC3HAV1L, ZBTB42, IGDCC4, AP1AR, HDHD2, PPP2R2D, TNFSF12, ZNF568, PDE9A, KLHL33, OLFML2B, GPC6, MFAP2, FBXL4, C6orf47, PICK1, CBR1, CDNF, HOXD8,
FOXF2, EMC4, DNAJC18, CXCL9, CYP26B1, CNTN1, CCSER2, SLC22A5, SYT12, DSP, SNX21, OGFOD1, GNG11, ETFRF1, HINT3, UBE2QL1, IRS1, OPA3, KCNN2, MTX2, PAM, NUP35, KLHL8, KLHL31, TMEM60,
CTNNA3, ZNF347, AMPH, PTGR1, IFT38, ACKR3, MIEF2, C11orf68, CFAP221, NEK11, PCBD1, NDST1, CNTN3, SLC60A1, C14orf119, MINDY1, C11orf24, HAP1, ZNF704, PDZD11, PDGFC, SCN2B, IMPG1, PKIB, DIO2,
SCRN2, BPNT1, BCAM, PMP22, MOB3B, PIP4K2B, ARHGEF26, ZDHHC11, OXGR1, FBXO31, KCTD3, EEF1AKMT1, SCN4B, MAP3K6, MSTN, VSTM2L, NRL, INHBB, SEZ6L2, SMOC1, KL, ZNF449, NAALAD2, PRAG1, PDK4,
DCHS2, CMKLR1, ASCC1, WASF3, AQP4, PTPRS, SNAPC5, ZNF674, UBE3B, NMT2, ZNF177, IL17RC, CCDC8, ALG14, MATN2, SUCLG2, TATDN1, TMEM8B, EIF2B4, SERPINA5, ZC2HC1C, AFAP1L1, KCNIP3, MAGED1, SPIN2A,
PCOLCE, FAM124A, BSN, ZNF19, TBX18, NKAPL, NDP, ARHGEF12, DNAH5, AKAP12, URGCP, ADAMTSL5, PRDM16, TCTN1, OSGIN1, AGAP1, LTAP1, COX16, RASEF, THAP5, ZKSCAN7, PSORS1C1, KCNMA1, SEMA3A, FBXL2,
TRIM44, SNX19, BNC1, DOK4, C1GALT1C1, KLHL25, MLPH, CST3, JMJD4, NUDT14, BMP6, SLC30A4, FOXP4, RNF14, METTL2A, C21orf140, SPRYD7, SHROOM3, NALF1, ADAMTS7, UNC5C, KNDC1, ZNF133, EVC2, ACTG2,
DAB2, SLCO2B1, CEP104, RCC1L, KRT19, IGF2, ECHS1, SERPINA3, MSX1, PEX1, ZNF610, PTPRR, CD99L2, C5orf22, KHDRBS3, PLLP, THSD7A, CCDC184, CHST1, ADAMTS13, CDR1, SFRP4, MPZL1, PLSCR4, AOC3,
OXSM, CERS1, HLF, LRRC15, CREBL2, FAM167B, WDR89, LRP2BP, EXTL1, OBI1, CROT, PITPNM3, CFAP418, METTL15, GBA2, ZBTB8A, RSPO4, CTHRC1, TIPE3, BMP7, LEAP2, RPS6KA3, GIMAP6, ZNF225, TAF6L,
CAND2, CLIP3, ZBTB4, ARHGEF16, SDC3, CELF4, RPH3AL, MID1, GPM6A, BDH2, NOC3L, SLC27A1, C7, TNFRSF11B, PLOD1, APOOL, B3GALT5, RNF185, RAB23, ZNF385B, ATP6AP1L, FGF10, FMO1, HOXD3, DUSP14,
MMP15, RIMOC1, COQ5, IPO7, CKMT2, RGS11, KAZN, ZNF239, FXYD1, PNPLA4, TTC4, PRRG3, DYNC1I2, P3H2, GSDME, ITFG1, BRINP1, VPS45, ADPRHL1, PEX10, KIF26B, COL6A2, MYLK, CLCN3, TCEAL4,
SYT9, MFGE8, FRA10AC1, CDH6, MAN1C1, SAV1, RDH13, AGPAT3, HSPB7, ZC2HC1A, PCDHA6, CHRDL1, RAPGEF3, SEMA5B, DOP1A, TMC7, SMYD4, GABRA2, PXMP4, ANKRD34A, TFAP2A, PRCD, EVA1C, ARMCX1, CHMP6,
TMEM132A, TESK1, PTER, GDF10, SLC35F5, MYOT, OPCML, PDE3A, MTERF2, CEACAM19, RANBP3L, MUC20, GPNMB, TLR3, CSTF1, CACNA1A, PHF23, MXRA7, ANKRD53, C20orf202, MMAB, PLOD2, ZCCHC24, RRM2B, ADAMTS8,
GPR137C, ZNF284, SH3BGR, TPPP, SDHAF1, MYCT1, ACYP2, FAM163A, SUGCT, LOXL4, CMC4, F8, SPATA24, LNX1, UBD, SPCS2, TMEM198, TEX261, GEMIN6, FOXF1, COQ4, SLC19A3, INTU, AMN1, ST13,
ABLIM1, LAMA5, EIF2B2, HRAS, FBXL8, APOLD1, AGAP2-AS1, MAB21L1, SUSD5, ACADL, RAB6C, TENM4, GSTM2, GSPT2, GOT1, ROCK2, SHANK3, TMEM37, ZFHX3, NADK2, FAM161B, MYO5B, CLEC4F, FRMPD1, CD9,
ENPP2, TBL2, MROH8, EPHA7, SRGAP3, KTN1, VANGL2, FUCA1, RRAGA, TMEM101, SOX10, MCFD2, ACBD4, CETN3, SP6, OGDHL, FBXW4, DIP2C-AS1, MTCL3, DCLK3, SOWAHC, CACFD1, CYB561, PAOX, CDC37L1,
TMEM132B, USH1C, PRKAR1A, ASB13, USP45, KDM8, CD81, SHISA3, RYR2, TMEM139, IFT43, MYOM3, POLR3H, CERCAM, TDRD6, AAMDC, ADIPOR2, RAB3A, CD163L1, ZSCAN18, SLC16A4, NEK9, NTN1, BRINP2, ZNF404,
PIERCE2, TRIM56, TIMP2, AKT3, TSPAN11, RCAN1, HSPB1, FAIM, MTG2, MAGED2, PANK4, LAMC3, CARNMT1, GLP2R, FBLN5, PDLIM4, AHCYL2, COL4A6, MIR1915HG, LINC01124, YES1, TMEM134, BCO2, SHROOM1, PTCD2,
FBLN7, ADGRA2, TMEM51, CALB2, EFCAB14, GABRP, RPS6KC1, ZNF324B, KLHL13, HSPA12B, FAM50B, ABCG4, TFPI2, MATN3, CPTP, VSNL1, KCNT1, HSF4, NAA35, CBS, PDE2A, PRKACA, ABLIM2, ZNF396, SCUBE3,
GDF9, LDOC1, TRMT5, C1orf122, ACAN, GEMIN5, CTSO, B4GALT2, GRSF1, SH3BGRL2, ADGRD1, ENTR1, MAPK4, BCL2L13, MAPK11, HIGD1B, DUSP3, GATD3, GIMAP4, ZBTB7C, MTIF2, CUL7, KIAA0319L, FHL1, NACC2,
NT5E, FMO2, NALF2, SGIP1, ELP3, HAND2, FST, CCDC102B, CILK1, VPS36, OAZ3, RGS12, BAIAP2L1, PDZD2, NME6, COPRS, PVR, FAM120B, NOS3, FPR3, RDH10, PCDHGC5, ATAD1, GREM2, ATL1,
COL5A1, DLG5, TSEN2, BBS12, ARHGAP6, LIPG, CCL19, LOH12CR2, PLA1A, CALU, SPTLC3, RNF150, ACSF2, TGM1, C10orf88, APPBP2, MRFAP1L1, IDH1, ACTN2, TPBG, DRC11, NPDC1, GRHPR, SPEG, GRAMD2B,
STON1, RAPH1, KCNK2, TLR5, COA7, PXDN, CCN5, GIPC3, TRPC1, STC1, MUSK, OSGEPL1, ZNF354C, NFATC4, EPB41L2, DNAAF2, KDELR3, TNC, IGSF1, SMTNL2, SNHG28, NNMT, SHANK2, MSI1, CBX7,
ALKBH3, BBS5, FAN1, PDCD1LG2, FXR2, HTR4, ZNF583, INPP5J, SIX5, SLC35C1, RCN1, SCD5, ACSM5, EPHB3, DOK6, REXO4, HMG20A, HSDL2, CPEB1, SELENOW, PHLDB2, MUC4, FBXL22, UBE2R2, SLC38A4,
ZNF680, ABI2, FAM131A, ZSCAN31, VPS37D, PDCD5, SIRT3, NEURL2, DBNDD1, LGR4, GLT8D1, PTMS, RGL1, CLDN4, AMER1, KCNC4, SLITRK6, BNIP3, PDE11A, PEBP1, BCAT2, PAPSS2, FAM86B1, AJAP1, AHRR,
POLH, MKRN2OS, MRPS26, SLC2A10, GUCY1B1, SYP, AKT1S1, UST, MOB3C, PGAP4, PCSK6, TRAP1, CLDN12, PLPP6, CADPS, MRPS18A, MRPL19, NT5DC1, TMEM65, NLGN4Y, TSPYL5, MCOLN3, HSD17B3, TBCE, TMEM200A,
ANGPTL7, SLC30A2, ALKBH2, STOX1, DNAJC30, ZNF517, DLGAP1, ERICH5, ZNF676, TNMD, SYNDIG1L, TMEM240, SCN2A, PCLO, RAET1G, TMEM233, MTFMT, MIA, SEMA3D, C6orf141, MEGF10, DMRTA1, PPP1R1C, SLC66A1LP, GRIA1,
ANKRD17, SLC5A4, DHH, ANO3, HSPB2-C11orf52, SLC7A4, FAM181B, CORIN, SNX31, DCP1B, DKKL1, DIPK1C, COL9A1, ABCC11, EFNB1, CLDN7, PCDHGA8, TLL2, ERICH2, PTPRT, GPR153, COA4, DDRGK1, GABRB2, ZSCAN23,
SNAP91, TP53TG3D, CPSF2, C6orf120, VWA3B, FAM186A, WFDC2, FAXC, SLN, TM6SF2, RAET1E, PTGDS, ADH1A, MRFAP1, JAM3, PCDHGC4, SEMA6A, POSTN, TIE1, XKR4, STRA6, LCMT2, CLVS1, XCR1, DDC,
CCDC178, EEF1AKMT3, IL17D, NPTXR, SP5, ASXL3, MYPOP, SULT1C4, SPRN, ADRA1A, SEMA3E, VXN, RHPN2, HS6ST2, BHLHE41, LRAT, MLEC, HSPG2, ENTREP2, ZNF772, KLHDC1, MRAS, LIPH, MCMDC2, FAM131C,
TRPA1, SPATA7, CALCR, NR1H3, DNAI3, FAM133A, BTBD8, CRTAC1, LTBP4, DGCR2, SPRYD4, TMEM263, NHSL1, FZD1, SH2D7, AGMO, AP2A2, RPAP1, HPCA, MGARP, CLU, VDAC1, TMEM200C, TOMM70, PON2,
C2orf42, CPEB3, CTNS, GALNT13, CPAMD8, PCDHA10, AGT, GRB7, BHMT, MRTFB, PPARA, EPHA6, ZNF502, NPAS4, ULK2, ZNF780B, ASPNAT, ECEL1, NRSN2, CELSR2, VAX2, DHRS4-AS1, USP13, RIMS4, ZNF16,
ALDH3A2, GOLIM4, TRMT10A, PLD2, HOGA1, NUCKS1, CTNNA1, LRP5, SCAF1, CBR4, EFNA3, PTGES2, CC2D1B, MRPL15, CISD3, EFR3B, GAN, CYP4V2, NSF, ST6GALNAC5, NRG3, SH3RF2, CXXC4, CRTC1, TBC1D8B
